# nerve

Organism: Homo sapiens
Source: miEAA, TissueAtlas mature

microRNAs (862):
hsa-miR-3155b, hsa-miR-3648, hsa-miR-4497, hsa-miR-3663-3p, hsa-miR-342-3p, hsa-miR-2114-3p, hsa-miR-3622b-5p, hsa-miR-4430, hsa-miR-610, hsa-miR-3190-3p, hsa-miR-885-5p, hsa-miR-4768-3p, hsa-miR-638, hsa-miR-320b, hsa-miR-548aj-3p, hsa-miR-3173-3p, hsa-miR-3185, hsa-miR-4478, hsa-miR-195-3p, hsa-miR-6127, hsa-miR-210-3p, hsa-miR-3194-5p, hsa-miR-378i, hsa-miR-4668-5p, hsa-miR-484,
hsa-miR-1307-5p, hsa-miR-4538, hsa-miR-138-2-3p, hsa-miR-939-5p, hsa-miR-1180-3p, hsa-miR-664a-3p, hsa-miR-4313, hsa-miR-135a-3p, hsa-miR-3923, hsa-miR-4667-5p, hsa-miR-211-5p, hsa-miR-564, hsa-miR-4725-5p, hsa-miR-362-3p, hsa-miR-1285-3p, hsa-miR-20a-5p, hsa-miR-4716-5p, hsa-miR-892b, hsa-miR-483-5p, hsa-miR-4672, hsa-miR-2116-3p, hsa-miR-4727-3p, hsa-miR-129-1-3p, hsa-miR-542-5p, hsa-miR-874-3p,
hsa-miR-363-3p, hsa-miR-4526, hsa-miR-3935, hsa-miR-4317, hsa-miR-766-3p, hsa-miR-574-3p, hsa-miR-6722-3p, hsa-miR-766-5p, hsa-miR-4654, hsa-miR-4710, hsa-miR-18b-5p, hsa-miR-29b-1-5p, hsa-miR-4502, hsa-miR-3177-3p, hsa-miR-124-3p, hsa-miR-514b-5p, hsa-miR-662, hsa-miR-6500-3p, hsa-miR-4513, hsa-miR-1306-3p, hsa-miR-3680-3p, hsa-miR-128-3p, hsa-miR-30c-5p, hsa-miR-486-5p, hsa-miR-4442,
hsa-miR-711, hsa-miR-4274, hsa-miR-4499, hsa-miR-6515-5p, hsa-miR-4257, hsa-miR-4767, hsa-miR-548ai, hsa-miR-219a-5p, hsa-miR-3679-5p, hsa-miR-129-2-3p, hsa-miR-4323, hsa-miR-187-5p, hsa-miR-4447, hsa-miR-4725-3p, hsa-miR-4633-5p, hsa-miR-199a-3p, hsa-miR-4695-3p, hsa-miR-95-3p, hsa-miR-373-5p, hsa-miR-940, hsa-miR-3163, hsa-miR-1299, hsa-miR-557, hsa-miR-1181, hsa-miR-937-3p,
hsa-miR-30d-5p, hsa-miR-409-3p, hsa-miR-140-3p, hsa-miR-4664-3p, hsa-miR-130a-3p, hsa-miR-3934-3p, hsa-miR-100-5p, hsa-miR-4688, hsa-miR-4429, hsa-miR-545-3p, hsa-miR-483-3p, hsa-miR-4728-5p, hsa-miR-4522, hsa-miR-4534, hsa-miR-659-3p, hsa-miR-4717-3p, hsa-miR-4769-3p, hsa-miR-4644, hsa-miR-492, hsa-miR-5195-5p, hsa-miR-335-5p, hsa-miR-5090, hsa-miR-125a-5p, hsa-miR-548g-3p, hsa-miR-3180-3p,
hsa-miR-22-5p, hsa-miR-5195-3p, hsa-miR-642a-3p, hsa-miR-4731-3p, hsa-miR-3184-3p, hsa-miR-3124-5p, hsa-miR-548d-5p, hsa-miR-6075, hsa-miR-5100, hsa-miR-4481, hsa-miR-617, hsa-miR-548x-3p, hsa-miR-6083, hsa-miR-595, hsa-miR-4646-3p, hsa-miR-652-3p, hsa-miR-134-5p, hsa-miR-27a-3p, hsa-miR-3976, hsa-miR-1228-3p, hsa-miR-519e-5p, hsa-miR-937-5p, hsa-miR-1470, hsa-miR-28-3p, hsa-miR-1303,
hsa-miR-125b-2-3p, hsa-miR-23c, hsa-miR-6129, hsa-miR-196b-5p, hsa-miR-563, hsa-miR-1285-5p, hsa-miR-142-5p, hsa-miR-4486, hsa-miR-520e-3p, hsa-miR-186-5p, hsa-miR-1227-5p, hsa-miR-136-5p, hsa-miR-4458, hsa-miR-22-3p, hsa-miR-650, hsa-miR-3617-5p, hsa-miR-4463, hsa-miR-502-5p, hsa-miR-10a-5p, hsa-miR-4763-3p, hsa-miR-4758-5p, hsa-miR-5584-5p, hsa-miR-4307, hsa-miR-4539, hsa-miR-4433a-3p,
hsa-miR-6507-5p, hsa-miR-3621, hsa-miR-3131, hsa-miR-125a-3p, hsa-miR-5008-5p, hsa-miR-517-5p, hsa-miR-3121-3p, hsa-miR-4446-3p, hsa-let-7d-3p, hsa-miR-1226-5p, hsa-miR-548am-5p, hsa-miR-3605-5p, hsa-miR-4533, hsa-miR-4673, hsa-miR-370-3p, hsa-miR-3198, hsa-miR-1236-3p, hsa-miR-590-5p, hsa-miR-4327, hsa-miR-4665-3p, hsa-miR-5571-5p, hsa-miR-4299, hsa-miR-4436b-5p, hsa-miR-4700-3p, hsa-miR-16-5p,
hsa-miR-3907, hsa-miR-518c-5p, hsa-let-7f-5p, hsa-miR-371b-5p, hsa-miR-1208, hsa-miR-4421, hsa-miR-627-5p, hsa-miR-572, hsa-miR-500b-5p, hsa-miR-1273c, hsa-miR-3675-3p, hsa-miR-6509-5p, hsa-miR-1469, hsa-miR-196a-5p, hsa-miR-101-3p, hsa-miR-423-5p, hsa-miR-3663-5p, hsa-miR-5010-3p, hsa-miR-6717-5p, hsa-miR-3960, hsa-miR-1305, hsa-miR-4697-5p, hsa-miR-4749-5p, hsa-miR-4746-3p, hsa-miR-6510-5p,
hsa-miR-374a-5p, hsa-miR-338-5p, hsa-miR-214-5p, hsa-miR-2392, hsa-miR-212-3p, hsa-miR-4689, hsa-miR-4267, hsa-miR-1246, hsa-miR-192-5p, hsa-miR-146a-5p, hsa-miR-5739, hsa-miR-5684, hsa-miR-1287-5p, hsa-miR-331-3p, hsa-miR-4726-5p, hsa-miR-98-5p, hsa-miR-4488, hsa-miR-4665-5p, hsa-miR-3679-3p, hsa-miR-525-5p, hsa-miR-1236-5p, hsa-miR-125b-1-3p, hsa-miR-708-5p, hsa-miR-4280, hsa-miR-2861,
hsa-miR-3689a-5p, hsa-miR-146b-5p, hsa-miR-6165, hsa-miR-29c-5p, hsa-miR-654-3p, hsa-miR-345-5p, hsa-miR-1321, hsa-miR-4648, hsa-miR-3915, hsa-miR-4422, hsa-miR-151b, hsa-miR-1471, hsa-miR-6503-3p, hsa-miR-3660, hsa-miR-5187-5p, hsa-miR-186-3p, hsa-miR-320d, hsa-miR-4472, hsa-miR-6515-3p, hsa-miR-2278, hsa-miR-499a-5p, hsa-miR-583, hsa-miR-33a-5p, hsa-miR-320e, hsa-miR-122-5p,
hsa-miR-99b-3p, hsa-miR-4740-5p, hsa-miR-4770, hsa-miR-3934-5p, hsa-miR-2117, hsa-miR-3614-5p, hsa-miR-4741, hsa-miR-1260a, hsa-miR-33b-3p, hsa-miR-5093, hsa-miR-4476, hsa-miR-371a-5p, hsa-miR-501-3p, hsa-miR-494-3p, hsa-miR-4778-5p, hsa-miR-151a-5p, hsa-miR-4271, hsa-miR-625-3p, hsa-miR-3158-5p, hsa-miR-4443, hsa-miR-1539, hsa-miR-4656, hsa-miR-548y, hsa-miR-4259, hsa-miR-15b-5p,
hsa-miR-4441, hsa-miR-4294, hsa-miR-3646, hsa-miR-5700, hsa-miR-770-5p, hsa-miR-4707-3p, hsa-miR-3149, hsa-miR-502-3p, hsa-miR-548ae-3p, hsa-miR-301a-3p, hsa-miR-6511b-5p, hsa-miR-493-3p, hsa-miR-222-3p, hsa-miR-150-3p, hsa-miR-1182, hsa-miR-365b-5p, hsa-let-7f-1-3p, hsa-miR-3677-3p, hsa-miR-512-3p, hsa-miR-4685-5p, hsa-miR-3617-3p, hsa-miR-640, hsa-miR-6090, hsa-miR-4510, hsa-miR-20b-5p,
hsa-miR-4531, hsa-miR-421, hsa-miR-125b-5p, hsa-miR-23a-3p, hsa-let-7d-5p, hsa-miR-532-3p, hsa-miR-3188, hsa-miR-141-3p, hsa-miR-181d-5p, hsa-miR-25-3p, hsa-miR-4706, hsa-miR-1290, hsa-miR-361-3p, hsa-miR-4793-3p, hsa-miR-532-5p, hsa-miR-6511b-3p, hsa-miR-378b, hsa-miR-215-5p, hsa-miR-4787-5p, hsa-miR-665, hsa-miR-939-3p, hsa-miR-3689b-3p, hsa-let-7a-3p, hsa-miR-1307-3p, hsa-miR-4451,
hsa-miR-4655-3p, hsa-miR-1207-5p, hsa-miR-4788, hsa-miR-3162-3p, hsa-miR-7-5p, hsa-miR-3132, hsa-miR-3616-3p, hsa-miR-143-3p, hsa-miR-10b-3p, hsa-miR-4737, hsa-miR-5585-3p, hsa-miR-149-5p, hsa-miR-382-5p, hsa-miR-92a-3p, hsa-miR-4758-3p, hsa-miR-520b-3p, hsa-miR-3190-5p, hsa-miR-214-3p, hsa-miR-4516, hsa-miR-199a-5p, hsa-miR-144-3p, hsa-miR-320c, hsa-miR-3162-5p, hsa-miR-4462, hsa-miR-6724-5p,
hsa-miR-3186-3p, hsa-miR-106b-5p, hsa-miR-6086, hsa-miR-3148, hsa-miR-30e-3p, hsa-miR-6512-5p, hsa-miR-3666, hsa-miR-4493, hsa-miR-4449, hsa-miR-648, hsa-miR-4286, hsa-miR-636, hsa-miR-4505, hsa-miR-1225-5p, hsa-miR-3682-3p, hsa-miR-1224-5p, hsa-miR-760, hsa-miR-223-3p, hsa-miR-548q, hsa-miR-424-3p, hsa-miR-497-5p, hsa-miR-1323, hsa-miR-374b-5p, hsa-miR-1275, hsa-miR-505-3p,
hsa-miR-4739, hsa-miR-432-5p, hsa-miR-4251, hsa-miR-4634, hsa-miR-1281, hsa-miR-449b-3p, hsa-miR-629-5p, hsa-miR-2277-3p, hsa-miR-4716-3p, hsa-let-7a-5p, hsa-miR-424-5p, hsa-let-7b-3p, hsa-miR-328-3p, hsa-miR-3650, hsa-miR-664b-5p, hsa-miR-6716-3p, hsa-miR-297, hsa-miR-204-5p, hsa-miR-718, hsa-miR-5787, hsa-miR-1909-5p, hsa-miR-4485-3p, hsa-miR-340-5p, hsa-miR-377-3p, hsa-miR-5001-5p,
hsa-miR-452-5p, hsa-miR-4653-3p, hsa-miR-6511a-3p, hsa-miR-3651, hsa-miR-1228-5p, hsa-miR-6125, hsa-miR-1268b, hsa-miR-378a-3p, hsa-miR-21-3p, hsa-miR-376a-3p, hsa-miR-145-5p, hsa-miR-3125, hsa-miR-1-3p, hsa-miR-548c-3p, hsa-miR-574-5p, hsa-miR-181a-5p, hsa-miR-4659a-3p, hsa-miR-362-5p, hsa-miR-3652, hsa-miR-623, hsa-miR-224-5p, hsa-miR-5194, hsa-miR-4328, hsa-miR-539-5p, hsa-miR-670-5p,
hsa-miR-455-5p, hsa-miR-5189-5p, hsa-miR-3945, hsa-miR-1238-5p, hsa-miR-4270, hsa-miR-5003-3p, hsa-miR-615-3p, hsa-miR-4282, hsa-miR-4793-5p, hsa-miR-28-5p, hsa-miR-3154, hsa-miR-208b-3p, hsa-miR-3137, hsa-miR-551b-5p, hsa-miR-1972, hsa-miR-5587-5p, hsa-miR-4666b, hsa-miR-4324, hsa-miR-4743-5p, hsa-miR-4682, hsa-miR-1250-5p, hsa-miR-4310, hsa-miR-634, hsa-miR-30b-5p, hsa-miR-5708,
hsa-miR-516b-5p, hsa-miR-30c-1-3p, hsa-miR-4786-3p, hsa-miR-5088-5p, hsa-miR-365a-5p, hsa-miR-4444, hsa-miR-136-3p, hsa-miR-4428, hsa-miR-1295a, hsa-miR-221-3p, hsa-miR-498-5p, hsa-miR-1291, hsa-miR-148a-3p, hsa-miR-96-5p, hsa-miR-548ap-3p, hsa-miR-337-3p, hsa-miR-4260, hsa-miR-197-3p, hsa-miR-936, hsa-miR-4496, hsa-miR-5196-5p, hsa-miR-762, hsa-miR-4697-3p, hsa-miR-6508-5p, hsa-miR-6088,
hsa-miR-4690-5p, hsa-miR-10b-5p, hsa-miR-6130, hsa-miR-330-3p, hsa-miR-652-5p, hsa-miR-26b-5p, hsa-miR-4721, hsa-miR-296-5p, hsa-miR-140-5p, hsa-miR-4750-5p, hsa-miR-107, hsa-miR-3176, hsa-miR-1185-1-3p, hsa-miR-6720-3p, hsa-miR-487b-3p, hsa-miR-34b-5p, hsa-miR-526b-5p, hsa-miR-3195, hsa-miR-99a-5p, hsa-miR-6089, hsa-miR-127-3p, hsa-miR-155-5p, hsa-miR-4647, hsa-miR-34a-3p, hsa-miR-4713-3p,
hsa-miR-6722-5p, hsa-miR-4507, hsa-miR-30c-2-3p, hsa-miR-1304-3p, hsa-miR-185-5p, hsa-miR-130b-3p, hsa-miR-4687-3p, hsa-miR-6126, hsa-miR-29a-3p, hsa-miR-642b-3p, hsa-miR-4800-5p, hsa-miR-184, hsa-miR-4652-3p, hsa-miR-1915-5p, hsa-miR-4762-3p, hsa-miR-660-3p, hsa-miR-6134, hsa-miR-378f, hsa-miR-24-3p, hsa-miR-4660, hsa-miR-324-3p, hsa-miR-4298, hsa-miR-195-5p, hsa-miR-5685, hsa-miR-513a-3p,
hsa-miR-5190, hsa-miR-374c-5p, hsa-miR-4755-3p, hsa-miR-1276, hsa-miR-345-3p, hsa-miR-4535, hsa-miR-4640-3p, hsa-miR-4714-5p, hsa-miR-3064-5p, hsa-miR-4669, hsa-miR-490-5p, hsa-miR-3940-5p, hsa-miR-1288-3p, hsa-miR-4314, hsa-miR-934, hsa-let-7i-5p, hsa-let-7c-5p, hsa-miR-4482-3p, hsa-miR-4776-5p, hsa-miR-4646-5p, hsa-let-7g-5p, hsa-miR-5701, hsa-miR-103a-3p, hsa-miR-381-3p, hsa-miR-4484,
hsa-miR-6511a-5p, hsa-miR-191-3p, hsa-miR-378c, hsa-miR-518a-5p, hsa-miR-3138, hsa-miR-6068, hsa-miR-3150b-5p, hsa-miR-1202, hsa-miR-3667-5p, hsa-miR-5696, hsa-miR-218-5p, hsa-miR-6069, hsa-miR-520d-3p, hsa-miR-4773, hsa-miR-4455, hsa-miR-133b, hsa-miR-4738-3p, hsa-miR-4785, hsa-miR-6085, hsa-miR-744-5p, hsa-miR-1247-5p, hsa-miR-4753-5p, hsa-miR-4489, hsa-miR-3180, hsa-miR-654-5p,
hsa-miR-4530, hsa-miR-4749-3p, hsa-miR-6074, hsa-miR-4440, hsa-miR-4261, hsa-miR-18b-3p, hsa-miR-1914-3p, hsa-miR-211-3p, hsa-miR-4433a-5p, hsa-miR-602, hsa-miR-410-3p, hsa-miR-629-3p, hsa-miR-663b, hsa-miR-3161, hsa-miR-6133, hsa-miR-550a-3-5p, hsa-miR-4322, hsa-let-7e-5p, hsa-miR-3606-3p, hsa-miR-4632-5p, hsa-miR-135b-5p, hsa-miR-500a-5p, hsa-miR-5006-5p, hsa-miR-501-5p, hsa-miR-200a-5p,
hsa-miR-4300, hsa-miR-4745-5p, hsa-miR-4470, hsa-miR-197-5p, hsa-miR-193b-3p, hsa-miR-5580-3p, hsa-miR-4787-3p, hsa-miR-142-3p, hsa-miR-1261, hsa-miR-29b-3p, hsa-miR-3926, hsa-miR-5010-5p, hsa-miR-23b-3p, hsa-miR-26a-5p, hsa-miR-9-5p, hsa-miR-3714, hsa-miR-765, hsa-miR-6084, hsa-miR-6073, hsa-miR-3925-5p, hsa-miR-339-3p, hsa-miR-383-5p, hsa-miR-4494, hsa-miR-1295b-3p, hsa-miR-3654,
hsa-miR-335-3p, hsa-miR-15a-5p, hsa-miR-769-3p, hsa-miR-3187-5p, hsa-miR-3610, hsa-miR-3938, hsa-miR-1825, hsa-miR-1233-5p, hsa-miR-188-5p, hsa-miR-664a-5p, hsa-miR-4519, hsa-miR-6131, hsa-miR-6507-3p, hsa-miR-3937, hsa-miR-6076, hsa-miR-145-3p, hsa-miR-4483, hsa-miR-1260b, hsa-miR-27b-3p, hsa-miR-584-5p, hsa-miR-1238-3p, hsa-miR-126-3p, hsa-miR-101-5p, hsa-miR-3180-5p, hsa-miR-4269,
hsa-miR-431-3p, hsa-miR-1915-3p, hsa-miR-1234-3p, hsa-miR-4436a, hsa-miR-150-5p, hsa-miR-663a, hsa-miR-4651, hsa-miR-671-5p, hsa-miR-4465, hsa-miR-4732-5p, hsa-miR-378j, hsa-miR-1237-3p, hsa-miR-378e, hsa-miR-181b-5p, hsa-miR-4290, hsa-miR-4640-5p, hsa-miR-4436b-3p, hsa-miR-630, hsa-miR-4291, hsa-miR-6124, hsa-miR-4769-5p, hsa-miR-3622a-5p, hsa-miR-631, hsa-miR-324-5p, hsa-miR-365a-3p,
hsa-miR-1183, hsa-miR-30a-3p, hsa-miR-550a-5p, hsa-miR-4284, hsa-miR-4701-5p, hsa-miR-4456, hsa-miR-29c-3p, hsa-miR-3135b, hsa-miR-5703, hsa-miR-526b-3p, hsa-miR-1268a, hsa-miR-148b-3p, hsa-let-7b-5p, hsa-miR-3196, hsa-miR-1296-5p, hsa-miR-3189-3p, hsa-miR-16-2-3p, hsa-miR-6716-5p, hsa-miR-30e-5p, hsa-miR-4657, hsa-miR-152-3p, hsa-miR-32-3p, hsa-miR-769-5p, hsa-miR-1973, hsa-miR-139-5p,
hsa-miR-30a-5p, hsa-miR-548f-3p, hsa-miR-133a-3p, hsa-miR-4312, hsa-miR-34a-5p, hsa-miR-4695-5p, hsa-miR-1249-3p, hsa-miR-2467-3p, hsa-miR-4674, hsa-miR-664b-3p, hsa-miR-500a-3p, hsa-miR-149-3p, hsa-miR-601, hsa-miR-4667-3p, hsa-miR-4734, hsa-miR-19b-3p, hsa-miR-660-5p, hsa-miR-17-3p, hsa-miR-1229-3p, hsa-miR-204-3p, hsa-miR-199b-5p, hsa-miR-422a, hsa-miR-132-3p, hsa-miR-3120-3p, hsa-miR-4253,
hsa-miR-4515, hsa-miR-2276-3p, hsa-miR-378a-5p, hsa-miR-151a-3p, hsa-miR-4701-3p, hsa-miR-3620-3p, hsa-miR-3917, hsa-miR-3620-5p, hsa-let-7i-3p, hsa-miR-193a-3p, hsa-miR-4514, hsa-miR-4315, hsa-miR-3665, hsa-miR-5572, hsa-miR-4649-3p, hsa-miR-1185-2-3p, hsa-miR-4783-3p, hsa-miR-193b-5p, hsa-miR-4740-3p, hsa-miR-3689f, hsa-miR-4466, hsa-miR-30b-3p, hsa-miR-206, hsa-miR-513a-5p, hsa-miR-4311,
hsa-miR-99b-5p, hsa-miR-5003-5p, hsa-miR-361-5p, hsa-miR-613, hsa-miR-29a-5p, hsa-miR-23a-5p, hsa-miR-485-3p, hsa-miR-1229-5p, hsa-miR-451a, hsa-miR-139-3p, hsa-miR-3692-5p, hsa-miR-4487, hsa-miR-605-5p, hsa-miR-126-5p, hsa-miR-143-5p, hsa-miR-4728-3p, hsa-miR-154-5p, hsa-miR-198, hsa-miR-4306, hsa-miR-202-3p, hsa-miR-129-5p, hsa-miR-877-5p, hsa-miR-138-5p, hsa-miR-4707-5p, hsa-miR-4506,
hsa-miR-4746-5p, hsa-miR-3713, hsa-miR-3911, hsa-miR-1247-3p, hsa-miR-6132, hsa-miR-3174, hsa-miR-576-5p, hsa-miR-1237-5p, hsa-miR-3187-3p, hsa-miR-376c-3p, hsa-miR-3193, hsa-miR-516a-5p, hsa-miR-21-5p, hsa-miR-181c-5p, hsa-miR-4508, hsa-miR-4281, hsa-miR-194-5p, hsa-miR-6500-5p, hsa-miR-887-3p, hsa-miR-4748, hsa-miR-1207-3p, hsa-miR-933, hsa-miR-513b-5p, hsa-miR-373-3p, hsa-miR-4784,
hsa-miR-200b-5p, hsa-miR-758-5p, hsa-miR-378g, hsa-miR-1587, hsa-miR-93-5p, hsa-miR-3141, hsa-miR-17-5p, hsa-miR-3156-5p, hsa-miR-425-5p, hsa-miR-3147, hsa-miR-320a-3p, hsa-miR-4642, hsa-miR-575, hsa-miR-19a-3p, hsa-miR-4468, hsa-miR-622, hsa-miR-550b-2-5p, hsa-miR-338-3p, hsa-miR-5581-5p, hsa-miR-495-3p, hsa-miR-513c-5p, hsa-miR-551b-3p, hsa-miR-3202, hsa-miR-4450, hsa-miR-378d,
hsa-miR-3127-5p, hsa-miR-4698, hsa-miR-4304, hsa-miR-193a-5p, hsa-miR-3659, hsa-miR-4655-5p, hsa-miR-98-3p, hsa-miR-4638-5p, hsa-miR-4636, hsa-miR-425-3p, hsa-miR-3197, hsa-miR-423-3p
